Regulon: BZIP53 binding targets (part 1 of 2)
Species: Arabidopsis thaliana
Database: Plant Cistrome DAP-seq (O'Malley et al. 2016)
Family: bZIP
Product: basic region/leucine zipper motif 53
GEO sample: GSM1925808
Assay: DAP-seq on PCR-amplified, unmethylated leaf genomic DNA
Peaks: 10343
Target rule: peak summit from 1,000 bp upstream to 200 bp downstream of the gene start

Genes with a peak near their start (4319):
AT2G32220, AT5G55070, BAG7, AT2G27330, SYTA, AT2G04845, FHY1, CHR5, EMB2766, PUP10, ERF15, AT5G01130, AT3G10720, AT2G41190, CDC6, SRS4, AT4G14260, AT4G14805, NHO1, AT1G73120, AT5G02660, AT3G62180, AT2G30945, AT5G08565, AT5G49280,
AT2G42955, RRA3, AT3G53650, ROPGEF1, AT3G21290, ORA59, EDR2, AT5G52901, TEM1, AT3G08947, AT1G19400, AT3G49307, HCF152, AT4G22660, UBC32, SGR2, AT3G56580, COG0212, HPR, HIRA, AT4G15080, AT3G61826, DUF6, AT1G17400, AT5G42440,
VEL1, PSAE-2, NUDT2, AT1G69470, AT5G18910, AT3G09470, BTI3, AT1G18900, AT1G12451, AT5G17660, AT1G56220, SK21, AT5G55950, AT1G67310, AT1G77480, AT3G07940, AT4G11940, AT5G63300, AT5G52980, DMC1, AT1G11960, ALPHA-VPE, AT5G45210, PYL10, GLDP1,
RAP2.6, DIN2, MIR172b, AT5G08680, PMSR2, AT1G27930, AT1G73920, MYB5, AT4G31150, MYBC1, AT4G13840, AT2G34990, AT4G10930, AT5G67455, AT2G34740, RGF6, AT3G05430, AT2G40860, TRM5, CBSX4, AOX1A, AT2G44320, AT1G78280, SQS1, AT1G79780,
AT2G28920, AT4G21926, MGT7, GSTU7, AT2G24440, AT1G76740, AT5G53270, GTE2, AGT3, AT1G30640, AT3G61930, AT5G63085, AT3G15670, FTSH8, UGT72E2, AT2G38000, AT3G15430, AT5G15948, AT1G06120, AT1G17147, AT2G20400, AT5G03400, AT1G18320, AT2G38920, NADP-ME3,
AT2G29780, AT5G18590, AT1G13470, CRF1, IKU1, AT1G28820, ATAF1, AT5G58570, PPD1, AT2G29628, AT4G29610, GFAT, BBX32, AT5G44540, ABCG19, SEN1, NAC067, AT4G35850, AT1G56460, ERS, AT3G51730, AT3G47160, KRP6, AT3G56880, AT3G15440,
KAT2, AT5G49110, AT3G27600, CDF1, AT1G42480, RNS3, AT5G02960, 4CL2, AT2G43480, AT1G79150, AT1G62270, AT1G02660, RABA2D, AT2G19940, AT3G29040, LHT7, AT3G53390, AT1G80230, AT3G05425, ACX5, EMB3126, AT3G56160, CYTC-2, DREB2B, AT1G15150,
AT4G36960, NUDT21, AT2G46535, DWF5, ZF2, AT2G36580, AT5G61520, CXIP4, AT3G51220, RDR1, AT4G33660, FAR8, CLA1, AT1G71000, AT3G54680, AT3G14910, KIN10, AT3G53380, AT4G17720, NF-YC2, AT3G01322, GolS6, AT1G01770, AT1G63240, PUM23,
AT1G62181, AT1G48750, AS1, AT4G02690, CDG1, AT4G18940, AT5G52500, BMY3, HSFA1D, AT2G14878, AT4G16060, AT2G30000, AT2G17295, AT5G42610, AT3G23080, SRPK4, AT1G67785, SRS, LTPG1, MPK2, DJ1A, VPS46.2, AT2G29770, AT5G04920, WNK4,
AT5G49610, AT1G09483, AT5G42290, AT1G78230, AT5G14480, Tic62, PSY1, AT2G17880, AT1G17670, CRN, THH1, BUG22, CAM3, GBSS1, AT1G09460, UPL7, AT2G34250, AT5G18460, AT2G38152, IAA20, AT5G61670, DUF4, FLC, AT3G44115, AT4G03610,
AT3G01570, AT3G15290, AT5G24690, AT5G61530, ABCI16, AT5G50136, PIRL4, AT5G39560, AT3G55640, SLK2, AT2G34950, PREP1, AT4G36600, AT2G43945, MYB107, VPS2.3, AT5G11990, KING1, AT3G22910, AT4G03827, POP2, ARPC3, AT3G48810, AT2G31810, AT5G63080,
AT2G16676, NAC048, AT4G27530, AE7, AT5G10190, AT3G09870, AT5G01070, CLUB, AT3G50650, AT4G22265, AT1G02700, UBC13, PABN1, AT1G53620, AT5G16200, AT3G62710, AT5G24155, AT3G54625, CEN2, AT4G31340, ALIS5, XID, CAD5, AT1G19530, AT2G34450,
AT4G18030, AT4G20700, AT1G63880, AT5G18190, AT2G31580, AT5G61510, NIMIN1, AT5G01940, CDS5, SLK1, GSTF8, AT3G25233, AT5G27980, AT1G18270, VRN5, AT2G01080, AT1G61970, AT3G10820, NTL8, AT2G38610, ZAT, AT1G12630, AK3, AT3G27360, AT3G16210,
AT1G19394, AT3G52470, ACR6, AT4G09649, AT2G34610, AT5G18450, MIOX4, AT4G30620, RHA2B, SS4, MIPS3, AT3G14075, AT5G23890, AT1G33612, AT4G30910, AT1G65240, CSLG2, AT4G19220, AT1G73980, AT2G47870, BAG2, AT1G36380, PIP5K6, AT4G02550, AT2G05580,
NAP7, SKP2A, AT2G42560, AT1G60200, AT2G45820, AT5G10390, cPT9, AT1G49870, AT3G03440, AT2G25530, SDR3, AT3G09670, AT1G65250, NFU1, FUT4, AT1G16025, AT5G08340, AT3G53640, APS1, AACT1, AAE7, TPPD, AT1G07820, HDG12, SAMDC,
AT5G44860, AT1G70650, AT2G18876, ABC4, AT4G11320, GSTF11, AT5G66052, AT5G22450, AT3G51070, AT2G18360, AT2G33680, AT5G02090, DIN9, AT1G74840, AT1G52790, AT4G14622, EXPA2, AT4G39320, UNE11, GIP1, CCD8, p24beta2, FRO3, CDF2, AT4G11405,
AT3G55930, AT5G49700, LACS8, ISU1, MUR1, IMPA-6, CYP81D4, AT3G58440, AT5G35970, AT2G03700, AT2G47640, AT1G56660, AGL101, AT3G15240, PAPS3, MIPS1, MIR169g, AT2G42910, AT4G15470, CEJ1, AT3G56320, ACR11, AT3G52690, AT3G18860, AT4G24170,
AT3G12150, AT1G15470, P58IPK, ATU2AF65A, UGT84A1, UXS5, RPL3B, AT4G33150, AT5G44590, AT1G64600, AT4G09620, AT2G44300, AT5G45690, AT1G64618, AT4G30630, MIPS2, ATSPO11-1, PDLP6, AT3G01860, KEU, AT5G42092, AT3G05193, ESL1, AT5G52420, CYP97B3,
AT1G73130, AT4G35720, AT5G11090, HHP3, AT2G28990, AT5G16990, AT5G66740, AT1G22510, HMGA, AT5G05790, AT4G33310, AT5G17795, PRR3, AT1G21950, ABCG38, OXS2, UGT75B1, AT3G51000, AT5G53220, AT3G54000, AT2G15690, MTHSC70-2, EXPB2, LOX3, AT4G27980,
AT4G27840, AT4G14810, POD1, SD3, GTE8, TAF11b, AT1G08890, AT3G54440, FD1, AT5G13760, BBX16, AT5G51010, DCL4, UTR1, LP1, AT1G52470, AT3G56250, FH6, AT4G30780, AT3G10680, ALY1, SBTI1.1, PTAC3, AT1G80555, HCF107,
SNOR37-2, UBC3, PSBQA, AT3G03790, AT2G47720, TAF14, AT1G43580, AT5G19350, AT1G74120, AT5G03820, GRH1, AT3G07150, VPS41, TET14, REN1, AT2G45010, AT2G35880, NPSN11, AT5G40290, XYP1, AT1G07870, MAPKKK14, AT5G05220, AT1G53400, PSBP-2,
COR27, AT5G13140, AT1G69890, AT4G01670, AGO3, TBL19, AT4G08230, AT5G11560, LHCB2.3, NTMC2T5.1, UGT78D2, AT3G63460, AT5G06970, BIP3, SCAMP5, AT4G05470, AT1G63420, MYB116, PFK2, AT3G12870, AT2G42975, AT2G01580, AT1G70160, AT4G13970, FER3,
SDIR1, ATP3, AT3G24840, AT4G17540, AT5G65120, AT4G37240, TT12, AT5G51000, AT5G64910, AT2G43500, AT2G32275, AT3G46904, AT1G19210, BAM2, RBL4, VIIIA, IREG3, AT2G45610, MPK7, PUP11, ANK6, AT4G19190, AT1G79630, AT2G37650, MIR167c,
AT1G51560, AT5G02435, AT1G74320, ATG8B, AT3G59500, ATS3, AT4G17790, AT5G03745, ATG10, BT1, AT5G26990, AGT2, BARD1, AT4G12130, ARP8, AT4G10940, IAA33, AT4G18150, AT1G05870, AT4G14310, MYC3, AT3G28690, WRKY35, AT4G18220, AT1G18940,
AT1G52800, AT1G74448, TUA6, AT5G15853, SYP73, CW9, AT2G22241, APS2, AT3G55840, ERD10, AT5G39090, AT4G03340, AT1G16740, AT4G31136, AT3G13980, XRCC2, AT5G14690, COR413IM1, AT5G14450, AT2G18370, RSZ21, AT3G10415, CPL2, BETA-VPE, LPPgamma,
AT5G53410, AT2G36780, AT2G42220, AT1G60840, PNC2, NYE1, BHLH92, AT2G37370, AT3G61260, AT5G57650, WAG2, AT2G45412, AT1G02670, DAN1, AMY3, AT2G04190, HY2, ABA3, APK2B, ECIP1, WRKY28, CIPK16, AT2G38840, AT5G16110, AT5G15175,
AT3G46020, TBP1, HVA22B, AT5G61220, AT3G11470, AT1G64020, AT4G31330, AT1G49930, ROC3, AT3G16300, AT5G44306, AT4G19480, SERPIN1, XT2, UPL4, AT1G22110, AT2G15950, AT3G13224, AT5G52990, AT5G55505, AT5G08770, AT3G10020, PERK12, HXK2, KMS2,
AT5G13100, CBF4, PEN3, CYCD1;1, AT1G33590, NFD4, AT3G14140, AT3G18350, AT1G55265, AIF1, PCL1, AT1G67856, AT5G39730, GAPCP-1, AT4G33540, SKIP6, AT5G54970, AT1G01130, NAC025, AT5G65290, CKL6, RAB1C, EX1, AT5G61100, GAUT4,
ATGRIP, ABCB27, SDG21, UBC27, BSK3, AT5G61830, AT1G20875, AT5G14470, AT4G27657, MFP2, AT2G43550, AT1G61065, CAC1, AT4G14530, AT3G27250, TBL45, AT5G15510, AGL17, AT1G52325, AT5G66480, AT1G01830, AT4G40070, PI4K GAMMA 7, AT5G18180, AT2G29260,
NADP-ME4, TRM6, AT2G46170, ARO2, LSU3, AT2G37478, PANK1, MBD4, AT5G04460, AT5G02025, AT5G15500, AT5G65166, AT3G59660, AT3G26910, AT2G39980, AT1G70750, HTB11, AT5G08670, AT3G19340, AT3G20820, AT3G13040, PSRP5, HON5, AT1G15772, AT1G74730,
AT2G04865, AT1G54930, PUB24, AT5G10410, FRS3, PLDGAMMA2, SWEET10, NQR, AT1G75730, CIP1, AT2G20784, CUC1, AT3G62097, AT5G14440, AT5G25550, AT3G48515, AT5G51830, AT3G59580, WRKY54, AT3G16851, SIP2, AT5G01881, GulLO5, BAM1, ZIP7,
AT2G35290, ABCA11, AT1G62420, AT3G04040, AT1G28040, HSC70-1, UBC16, SAR1, AT2G28200, AT3G41979, PDH-E1 BETA, AT2G22145, TBL13, AAH, MYB61, FMO GS-OX1, AT1G11020, AT1G53950, UNE18, CAX7, AT5G02940, AT5G07740, AT3G18560, AT3G03170, IPP1,
PSAH2, SDG14, AT4G27560, LDOX, IQD5, SIP2;1, KUP3, AT3G54760, DWA3, AT5G65300, SEP3, ALMT1, CYP86A7, AT5G16810, AT3G02400, AT2G44660, AT1G18770, AT2G34620, AT3G11590, AT3G19070, AT3G25805, AT3G09690, Hsp70-2, OLEO1, IAA7,
AT2G45720, AT1G07590, AT5G02160, AT2G23790, AT1G14160, GolS3, AT3G17680, DL1E, AT3G42725, ZFWD1, AT1G52615, AT3G08020, AT1G19660, AT1G73570, TBL36, AT2G41830, CAT2, AT3G51990, SPHK2, GH9A3, AT5G55135, AT3G14172, LSH2, AT1G71090, AT3G54360,
AT3G22710, AT1G76450, NRAMP4, BZIP25, ERF8, TIC, AT2G28480, UGP1, GAUT7, AT1G18610, AT1G14205, WOX4, AT2G17920, AT1G65690, AT2G33350, PRA8, ATERDJ3B, AT4G24350, AT1G20515, ITPK1, AT4G11175, AT1G09520, GATA15, TT4, AT5G66631,
AT4G40065, HDA9, PEI1, AT5G39240, scpl20, AT5G35660, SKIP16, AT3G02420, AT4G38480, IMK2, DAW1, AT1G27150, AT2G05160, AT5G64710, AT4G19550, AT5G19390, STL2P, AT3G49830, SPPA, AT2G23390, AT3G58600, AT1G10090, ATG8E, AT5G55040, AT3G03773,
AT1G64130, AT4G11210, AT4G23880, AT5G47190, PTAC12, CNX1, LIG6, AT4G29950, SPHK1, AT5G08630, NAC019, PRPL28, AT3G01850, MPK5, CYP71B4, ALMT12, AT1G25422, AT5G28262, AT3G07480, AT1G72820, AT1G76050, ACHT5, BI1, UPF3, BGLU28,
CYP71B31, AT1G07660, ORP2A, AT5G18850, UVR3, AT3G03680, HSA32, AT5G05795, scpl1, NF-YB5, AT1G71320, SGP1, AT3G06280, AT5G15820, ERF1-3, AT1G72020, AT4G16141, AT3G10580, AT4G12360, AT1G70782, AT1G74290, MIR2111a, LHB1B2, ATB' BETA, AT3G08650,
AT2G29590, AT2G18340, COR413-PM1, AT1G01490, AT3G16120, AT1G76250, AT1G04200, MTM1, AT2G47010, B70, OLEO4, AT5G52660, AT5G57080, DPD1, PUB19, SFH12, AT4G26910, AT3G24612, AT2G36261, AT1G71350, AT5G55045, Cpn60beta3, GEA6, MAPKKK16, GSTU1,
EMB975, HAOX1, AT4G26795, AT4G00700, AT5G63640, GPAT7, AT4G24920, RLK, AT3G16940, AT4G38060, EPC1, AT4G13400, AT5G04120, AT1G22600, AT4G01328, AT3G49220, AT4G01883, AT3G20690, AT1G61370, PnsB1, AT2G34460, AT1G64255, AT5G27920, CAT7, AT1G25400,
AT3G59490, SBPASE, AT4G00695, AT1G52590, ZFN1, AT3G46870, AT2G25310, PHT1;3, AT3G16990, AT5G55660, AT5G67460, AT2G41870, ATXRCC1, ENODL7, AT1G60380, AT5G01610, AT2G44580, AT1G11145, AT1G76878, AT3G58900, AT3G04250, AT2G46787, AT5G15430, M10, AT1G21440,
AT2G29430, AT5G47400, ALDH3I1, AT5G44760, AT3G10200, HUB2, HSL1, GDH2, CCB3, XRCC4, AT3G21670, OFP3, AT1G76185, AT1G17615, AT5G07090, GATA23, NSP2, AT2G40600, AT3G50940, AT1G54095, SRF2, AT4G27290, AT1G29060, AT5G35450, AT3G53294,
AT3G62990, ASG4, AT4G12210, ML4, AT5G14990, AT1G04500, ASPGB1, ALAAT2, ATPC1, ETFQO, AT2G21960, AT1G22430, AT5G63290, AT3G02960, AT3G26935, PLDP2, AT3G05450, AT5G27238, AT1G77290, FLA18, AT4G00990, ZR3, MAPKKK7, AT5G08560, MEE62,
AT3G62988, AT1G05805, AT2G39170, AT4G01330, NF-YB3, AT3G62260, AT5G58800, AT3G53170, AT5G10740, EXL4, MYB105, AT1G64470, ERS2, AT5G01200, MKK10, AT3G08670, AT4G24480, AT5G08139, AT3G27825, TTL4, PTAC16, AT4G03010, AT3G61560, TET11, AT5G53440,
AT1G23070, AT5G23470, MPC, AT4G02370, AT3G12502, VTE1, AT3G46450, AT1G37000, AT2G21430, AT1G08040, MTP11, AT3G12210, AT2G04690, AT3G27025, CCD7, AT5G59790, AK-HSDH II, AT1G59950, AT4G39050, HRD, WRKY57, HTB9, AT1G12070, AT5G64880, AT4G10730,
CAB1, AT1G29310, NHD1, JASON, AT2G33815, AT1G50450, AT2G15320, AT-HSFA7B, ATARCA, AT1G67700, AT4G05070, ABCF5, AT1G75810, WRKY75, AT1G21770, AT3G57100, UGE1, AT4G38940, FRS6, AT4G30830, AT1G61790, AT2G35820, GRP2, ARF19, AT2G40480,
MIR390a, AT3G52220, AT1G47395, AT4G33560, ECA4, AT1G76290, ACR1, RLP31, CCH, FMO, WRKY51, AT1G11380, PRMT4A, AT5G39535, AT5G16120, AT1G29350, MYB47, AT2G36630, GUN5, PGM3, PERK8, AT5G17750, AT5G39581, AT2G27480, MGT1,
AT3G11680, EMB2799, AT1G49850, AT5G28620, APE1, AT2G24550, SAH7, AT4G15120, RUP2, TPR3, AT3G22053, AT3G56920, UBC11, HSFA1E, AT2G45910, AT2G15555, AT4G11870, AT5G21222, OPCL1, MYC2, AT3G50895, CCP1, GATA17, AT5G38000, GLX1,
AIG2L, POLGAMMA2, IMPA-9, AT2G30600, MAF3, AT1G07830, AT3G48830, AT5G02570, PUB18, AT2G46520, GPX6, AT1G55365, PECT1, AT3G19970, AT2G01600, FBS1, AT5G64220, SDR5, RALFL32, AT1G80380, AT3G06868, CYCP2;1, AT3G61960, AT2G23118, DBP1,
PLT2, AT2G33490, EMB2279, PMSR4, AT3G56330, RH20, AT3G02315, AT5G19300, AT3G48480, AT1G47400, AT4G08876, SQE6, AT1G03270, AT3G62190, NEF1, CRU2, KIN2, AT4G38810, BGLU25, AT5G15420, AT4G19095, MS5, AT1G11230, ACA8, TAS3b,
SUC5, AT5G26010, IDD1, AT1G34040, MEF20, ENODL11, AT3G24780, COL2, WRKY8, PRIN2, TES, ASIL1, PSAK, ZW9, AT4G16380, AT1G59790, PIMT2, MAPKKK6, AT1G76570, AT1G68620, AT1G54860, CESA1, VDAC1, ABCE3, NG1,
AT3G30222, AT5G14260, AT1G73885, AT5G22920, AT1G74780, AT1G19680, AT4G16540, IPT1, CPR5, AT5G04090, PEP, AT5G63990, AT2G43018, AT1G10590, AT2G30230, AT5G01075, AT1G55160, A/N-InvB, AT2G35795, ENP, AT3G05700, AT5G57345, NAC053, TAT7, AT5G51110,
LCR8, AT1G20870, AT3G59765, AT1G04680, AT2G23400, AT1G14010, AT4G07950, AT2G39260, GIF3, AT4G11910, DNF, BZR1, ECP63, AT2G35380, AT5G02650, AT1G75530, AT2G21040, BIP2, AT3G50685, MSL2, TRP1, BETA-TIP, AT1G19070, AT5G18980, AT4G28290,
AT4G19140, AT2G03250, RAB1A, AT1G15170, MAPKKK17, AT5G58160, SHD, NdhL, AT3G53402, AT5G67410, AT3G08780, CPSRP54, AT5G22788, TRX1, AT4G10500, NAD-ME2, ftsh7, cPT1, UGT73B4, AT2G10975, AT3G05858, AT2G06562, PSAN, IBR5, AT5G57610,
AT4G32580, AT5G04310, BTI2, AT1G66130, AT4G23050, LHCB2.2, AT4G08270, AT2G41080, AT2G42885, ACD2, AT1G24580, DSI-1VOC, AT3G13510, TMAC2, MIR420, STV1, AT3G15250, AT2G31940, MCM8, AT2G02103, AT3G15251, AT5G65360, AT3G06070, SUMO5, AT2G27940,
AT5G45700, AT3G03180, AT1G19840, AT3G20300, AT1G07120, AT3G46630, PAO3, AT1G04501, ATTPPA, AT5G18200, AT3G30460, AT5G24600, TPS9, AT5G39520, AT5G59140, RPC14, AT1G23830, PRA1.B3, AT3G17250, AT2G03110, AT5G09443, AT4G25620, AT5G10770, ORP1C, MT1A,
ALDH2C4, AT1G80290, AT1G51540, CID6, AT3G45750, AT3G11780, AT1G73160, ANNAT1, AT3G07460, AT3G25160, MRH1, AT3G56350, AT2G47740, AT1G20816, AT1G19310, GRF13, AT2G26030, AT3G21320, AT3G47010, SHM2, AT2G39865, FRS11, AT2G40420, WOX5, AT3G57590,
HA11, MYB41, MCA2, AT1G77370, AT5G17073, HTB4, AT3G25727, AT1G08940, SKIP1, AT5G56975, TRFL1, AT3G55310, AT5G38510, AT2G35280, LIL3:2, RABA2c, AT5G39410, CPA, AT4G16560, PHOS32, AT5G57790, AT1G52050, AT3G54804, AT5G53260, RPL3P,
AT4G26450, AT3G62140, AT1G32160, AT1G77780, AT3G54130, NCED9, UGT71C4, RPS15AD, AT3G11415, PROPEP3, AT2G21510, RUG2, AT5G63630, AT5G67140, AT3G45400, AT4G39952, AT3G42380, AT3G22670, AT4G05071, NAC076, AT2G12935, QC, OTP81, PDC2, emb2204,
AT2G18860, EMB1025, HBP5, UMAMIT2, FBS3, MT2B, AT5G63500, AT2G36632, HTA12, AT5G55508, EPS1, FLS1, RS40, LBD41, AT2G37470, AT2G39280, AT1G78070, RAB18, AMSH2, AT1G64010, PLP3b, LCR49, NDT2, ACYB-2, AT3G57060,
MAN7, CLT1, AT3G59330, AT2G25890, AT4G12370, AT1G28395, AT4G09840, PYD2, NdhO, AT5G10080, AT5G19800, AT4G33625, IMD2, AT1G01225, AT4G09120, MIR158a, AT1G72130, AT1G03150, AT5G53810, AT1G09310, AT1G31960, PLPB, SDC, AT1G13650, AT5G66053,
RPL12-A, AT1G12990, AT5G04750, AT3G46720, AT5G61940, AT1G07280, AT5G08050, AT1G75770, AT3G22970, CYP705A5, ELF3, MIR168a, AT4G34320, ERF4, PI4K GAMMA 4, AT5G21940, AT2G46550, STR18, AT4G14730, AT1G70949, AT1G22810, AT1G47970, MIOX1, ATZW10, RD20,
AT2G39870, AT4G03200, AT5G07760, MIR777, AT3G29720, AT2G17500, AT3G45540, AT1G67365, AT2G16890, Fes1C, AT3G19030, AT3G47040, AT3G45830, TIM17-1, FAD6, AT1G77810, ATSK12, AT5G45740, AT3G14330, AT3G15548, PYR4, AT1G72510, TOM5, HMGB6, AT5G18380,
AT3G17365, AT4G05340, AT3G48510, AT1G76240, AT3G21781, AT4G16155, AT2G36140, AT1G21975, AT2G28270, AT1G05340, bZIP5, Hrd1B, AT3G50751, AT2G10970, HVA22E, ZIF1, SUVR4, AT3G63020, AT3G51540, MEB2, AT4G09750, CSN5B, AT2G46995, SKIP2, AT4G02880,
AT3G18362, AT4G15660, AT5G02811, AT3G01590, AT1G11010, AT3G58450, LCV2, AT3G48820, AT1G62305, SYP43, EMB2421, AT3G05390, AT4G01130, UMAMIT11, AT5G65370, FER4, AT5G47420, AT3G09490, AT4G32760, DRT112, AT5G13410, ATATH8, UBP13, AT1G07080, RAD23C,
AT1G27480, AT1G70380, AT1G74860, AT1G16515, AT1G73580, AT3G09140, AT1G19396, AT4G16180, EDA36, AT5G52220, EMB1873, AT5G65205, KT5, RGLG3, IAA30, UMAMIT13, AT3G27210, AT1G57600, AT5G66770, PETE1, XERO1, AT4G29960, MSH4, AT5G27460, AT2G25330,
YLMG2, AT1G18360, AT3G56360, AT3G26610, PDIL1-2, AT5G38750, AT1G61170, AT3G63290, AT5G59900, CIPK12, AT4G26860, CS26, AT5G17040, AT3G52110, YUC8, AT1G25570, AT3G10595, NHX3, PSBP-1, LEA7, AtLEA4-1, GPP1, CYP715A1, AT5G01260, AT3G24615,
AT5G20030, AT5G67170, AGP2, AT4G19130, IPT7, AT5G62150, AT4G09500, AT3G45730, AT3G56020, MCCA, AT1G54840, AT5G64970, AT1G46840, AT2G37290, CYP72A15, TIP3;1, AT1G68500, AT5G10980, WOX11, AT3G22100, AT2G30530, AT2G45630, PRR7, AT3G15640, HOG1,
CBF2, AT1G06925, APR2, AT1G15800, AT2G07290, NET4A, AT5G02280, AT5G47020, AT3G52760, CRF5, AT3G42150, AT5G17670, AT1G19490, AT3G16117, HCEF1, EME1B, AT1G50732, MYB3, AT3G10915, AT5G54240, DML2, AT1G05220, BXL3, AT1G20180, PSAE-1,
AT2G44920, AT3G12685, AT1G70280, AT4G21570, PSBTN, GLYI7, AT5G53490, AUR2, AT5G47380, LPA3, CSD1, AT3G18930, IM, CRR3, GSTL3, DOF4.7, AT4G21930, AT2G37980, AT3G47341, AOR, AT1G44000, AT3G02330, AT2G33630, HON4, PHR1,
AT4G03450, AT1G74770, AT4G38410, AT5G03140, AT2G01554, AT3G12390, HAB1, WAKL4, AT3G50690, EXPA20, AT3G60200, AT4G02110, AT4G29630, AT2G21760, CHR17, STP9, AT4G01810, AT5G43540, AT1G15590, AT1G01240, AT5G66580, AT1G04945, AT4G35080, AT4G14900, HSP101,
AT5G50175, CLT3, AT3G50540, RBCS1A, VHP2;2, AT2G23120, AT1G05785, AT1G55140, AtS40-3, AT4G33905, SRX, AT3G09120, AT5G25070, AT1G22930, ATSDI1, KT2/3, AT4G39420, SIRANBP, AT4G03150, AT4G13590, TPPG, UMAMIT22, AT5G05250, CHX18, AT1G28830,
AT2G31130, DDL, AT1G11970, CAM2, AT5G59330, AT2G24692, AT3G10815, GSTZ2, EML4, AT3G27870, TIL, PRA1.B4, AT1G70950, AT3G07350, PORB, AT5G44310, CHY1, VAB1, GAUT6, TRFL3, AT1G26690, AT2G41710, AT5G10060, AT3G05460, CYSA,
AT3G30235, AT1G73875, AT1G80850, ABCB28, AT5G19970, AT1G23040, AT2G26511, AT4G35710, CRL, PDIL1-6, AT4G00040, AT1G30320, AT2G32910, AT4G36245, AT4G29000, AGL41, MIR845a, AT4G31180, AT1G51090, AT3G13670, AGL21, CAX3, JAC1, AT5G42570, AT2G20390,
ATBET12, AT1G52905, AT2G36200, ERD9, AT3G14340, AT1G52342, AT1G15140, TCH3, AT3G08890, AT1G34630, AT3G08630, AT5G05330, ORG1, AT3G59670, AT1G64290, AT1G19980, AT1G18310, RTNLB13, ACO2, CYP707A2, AT5G05965, ALG3, AT1G03960, TRM34, AT2G23200,
EXLA1, AT1G55820, AT3G46890, AT2G38480, DAA1, AT1G23750, U3B, DGD1, SIP4, AT2G45300, AT1G30974, MYB122, DND1, AT1G15740, AT1G01660, PIRL9, AT1G52415, AT1G01840, PRR9, BBX31, CLC-E, AT4G35130, AT5G15180, AT5G48320, AT3G45950,
AT3G63480, WRKY62, AT1G48095, AT2G04031, AT4G36530, AT3G12590, AT5G65850, AT3G51250, KCS2, RGP2, ARD3, ALDH6B2, SS3, ckl4, AT3G53830, AT1G04420, PRR5, AT4G22820, EC1.2, COR15A, ERG28, AT5G24640, MLP-300B, PDAT, AT1G53935,
SWEET14, AT5G41390, AT3G15518, AT1G75740, AT4G16630, AT1G70420, AT5G24130, SSI2, DHDPS1, AT1G15320, STOMAGEN, AT5G05200, AT3G53470, AT5G44720, AT3G19000, AT5G45840, AFP3, FBA1, CYCD3;3, GPT, NFC5, AT2G40640, CYP71B2, RDM1, AT1G12130,
AT1G20890, AT3G56810, AT1G57540, AT1G32880, GA3OX2, AT3G14380, ACT12, AT1G48660, AT1G14490, AT4G18590, GRF3, DHAR3, AT1G20970, AT2G39950, ARA12, PYR6, AT5G23330, AT1G03140, PDV1, AT3G45955, IQD23, AT5G64430, AT1G24530, SUC2, LPPepsilon1,
PEX11D, GH3.1, SMC2, ABCG16, AT4G39925, AT1G21670, AT4G11845, AT2G44970, AT3G53670, GBF2, AT5G47930, AT3G07470, AT1G54740, AT3G61825, DIN4, MIR163, AT1G31790, AT5G37485, CRR21, AT5G48655, AT1G16290, AT5G53045, AT1G14345, HEMA2, AT2G43240,
ALY2, AT1G21050, AT4G08330, AT5G43550, HAI1, AT3G25400, ATAF2, AT3G02335, NUDX25, AT1G03030, AT5G43140, SIG4, ERD1, AT3G47020, AT5G28160, UKL5, AT1G49460, AT5G40660, STN1, AT3G52105, AT4G23610, HAI2, GATA19, AT2G27720, AT5G50801,
YCF37, AT3G02320, ABCF1, AT2G35830, AT1G55590, AT4G29640, AT3G63070, GH3.4, AT1G05440, AT1G21281, ABCG41, AT2G38905, SAT32, AT2G21300, UCP3, FBW2, AT4G39838, AT4G14720, HMGB3, AT4G01610, ALP, ACR7, BCAT-2, RbcX1, AT1G04985,
AT3G32896, YAO, AT3G20170, AT1G11210, AT1G22860, AT3G13180, AT1G52320, AT1G27330, AT5G29560, AT2G40120, AT3G18950, PERK14, RAD4, SULTR3;1, APR1, H2AXA, AT4G20690, AT4G23882, AT3G44950, AT5G64780, SWI1, AT2G25460, AT4G33467, GolS1, AT3G48800,
MYBR1, AT2G42950, PRORP3, AT4G31350, AT3G13882, AT2G01422, PBS2, AT5G65260, AT1G51580, AAE14, AT1G75460, SWEET13, AT4G04650, NYC1, AT3G48440, AT1G66830, AT5G27470, AT1G76020, AT5G58100, AT1G23440, AT5G49540, AT3G63340, AT3G51890, AT1G52343, AT3G14160,
DAL1, ATG8G, AT5G39350, AT2G26380, AT3G50845, AT3G55540, AT5G66810, AT4G22666, BBX28, EIF4B2, AT5G65440, AT3G17530, MAF4, AT5G04270, AT1G53025, STZ, AT2G48130, ABF3, ZKT, AT1G30660, NIMIN-2, PRK1, SRG3, AT3G07510, TPR2,
ATK3, AT5G26692, ftsh9, AT3G60690, AT3G04820, AT5G27730, AT1G21940, EXPA16, EMB3101, AT2G40310, Lhca5, AT3G25240, AT3G14067, AAP7, AT3G01740, AT1G18830, AT2G33640, AT1G54640, AT2G42650, AT1G10350, PLSP1, PAS2, AT4G10955, AT3G01060, AT4G15620
